# organelle disassembly (GO:1903008)

Organism: Mus musculus
Source: miEAA, GO Annotations indirect mature

microRNAs (4):
mmu-miR-340-5p, mmu-miR-665-3p, mmu-miR-3082-5p, mmu-miR-3105-5p
